Relations of Homo sapiens CCR3 in curated interaction databases, through Pathway Commons

CCR3 interacts with CCL11 (IntAct/DIP/BioGRID/HPRD) [PMID 8642344, 9169459, 9207005, 9712872, 10733106, 23597562 and 1 more]; CCL13 (DIP/HPRD) [PMID 10733106, 12149192]; CCL14 (HPRD) [PMID 11085751]; CCL15 (DIP/HPRD) [PMID 9346309]; CCL2 (BioGRID) [PMID 8642344]; CCL24 (DIP/HPRD) [PMID 10733106, 12218106]; CCL26 (DIP/HPRD) [PMID 10488147]; CCL28 (HPRD) [PMID 10975800]; CCL3 (DIP/HPRD) [PMID 7594543, 7622448]; CCL3L1 (BioGRID/HPRD) [PMID 11449371]; CCL3L3 (BioGRID/HPRD) [PMID 11449371]; CCL4 (DIP/HPRD) [PMID 7622448]; CCL5 (DIP/BioGRID/HPRD) [PMID 7622448, 8642344, 9289016, 10733106, 11449371]; CCL7 (DIP/BioGRID/HPRD) [PMID 8642344, 10733106]; CCL8 (HPRD) [PMID 9005985]; CXCL10 (DIP/HPRD) [PMID 11110785]; CXCL11 (DIP/HPRD) [PMID 11110785]; CXCL9 (DIP/HPRD) [PMID 11110785]; FAM241B (BioGRID) [PMID 33961781]; FGR (BioGRID/HPRD) [PMID 10527858]; HCK (BioGRID/HPRD) [PMID 10527858]; PRKCA (BioGRID) [PMID 33961781].